OVKATE
Homo sapiens, Harmonizome dataset COSMIC Cell Line Gene Mutation Profiles

Human ovarian carcinoma cell line from serous papillary adenocarcinoma. (BRENDA Tissue and Enzyme Source Ontology, BTO_0003503)

Set type: cell line
Association: gene-cell line associations by mutation of gene in cell line
Measurement: gene mutation by data aggregation

Genes (504):
ABCA4 ABCC11 ACSS3 ACTR6 ACVRL1 ADARB2 ADCY7 ADGRG4 ADGRL3 ADGRL4 AFP AFTPH AHNAK2 AKAP11 ALDH18A1 ALDH6A1 ALPK3 ALS2 ANK3 ANKLE2 ANKRD20A4P ANKRD26 ANKRD36 ANLN ANO4
AQP7 AQP9 ARHGAP35 ARHGAP44 ARHGAP5 ARHGEF10L ARHGEF16 ARHGEF26 ASPRV1 ASTE1 ASTN2 ATG9A ATM ATOSA ATP13A5 ATP4A ATP6V1B1 ATR AVPI1 BCLAF1 BEGAIN BHLHE41 BOD1L1 BPIFA1 BUB1B
CA8 CACNA2D2 CADPS CAMK2G CAMKMT CAPN2 CASQ2 CCDC127 CCDC160 CCDC7 CCN2 CCNA2 CD5L CD82 CDCP2 CDH10 CDH3 CEBPZ CEP83 CFAP251 CFAP65 CFTR CHAD CHD3 CHMP4C
CHRNA5 CLCA4 CLPB CNOT12 CNOT2 CNTNAP2 CNTNAP5 COL14A1 COL20A1 COL27A1 COL4A4 COL5A2 COL6A3 COL7A1 COL8A2 COL9A1 COPA CPEB3 CRADD CRYGD CSMD1 CSMD2 CTSB CUBN CYB5R2
CYP11B2 CYP27A1 DACH2 DCPS DCST2 DCTN1 DDRGK1 DDX4 DDX6 DGAT2 DIS3L DLG4 DMXL2 DNA2 DNAH10 DNAH11 DNAI7 DNAJC10 DNMT3A DOCK4 DOCK6 DOK4 DPYS DQX1 DRC8
DRD5 DSP DYSF EDN3 EHMT1 EIF2B3 EIF3I ENDOU ENTREP1 EP300 EPC2 EPPK1 EPS8 ERAL1 ERBIN ERCC3 ERCC5 ETV4 FAM110C FAM135B FAM227A FAM90A1 FASN FBLN2 FBXL16
FBXO41 FCGR2A FH FHOD3 FLG FLNC FMN2 FNBP4 FOCAD FOXA1 FREM3 GAA GAB2 GAK GARNL3 GATA4 GDF5 GDF5-AS1 GIMAP8 GLB1 GLRA1 GMEB1 GMEB2 GPR171 GPR75
GRIA4 GRIP2 GSTO2 GUK1 H2AC14 HCAR1 HDAC9 HEATR4 HMGXB3 HPSE2 HR HRNR HSPA14 HSPB7 IFT172 IFT81 IGDCC4 IGHMBP2 IGSF9B IL1RN IL31RA IL4R INPP4B INPP5F ITGA1
ITGA3 ITIH5 ITIH6 ITPRID1 JAKMIP2 JUN KCNG2 KCNJ3 KDM3A KDM4C KDM5C KIF26B KIT KLHL41 KMT2C KMT2D KRT1 KRT72 KRTAP10-4 KRTAP10-7 KRTAP13-1 KRTAP5-10 LCMT2 LGALS13 LIMCH1
LMF1 LRP1 LRRC15 LRRC4 LRRC49 LRRK2 LY86 MAMDC4 MARCHF11 MBNL3 MDGA2 MGRN1 MICAL3 MINK1 MKI67 MOGAT1 MORN4 MOS MPI MRC2 MSLN MTFMT MTMR12 MTOR MUC16
MUC4 MUC5AC MUC5B MYCBP2 MYH15 MYH6 MYL5 MYO9B MYOM1 NAALADL1 NALCN NAMPTP1 NCKAP5 NCKAP5L NCSTN NEK5 NELFB NLRP5 NOTCH2NLA NOX4 NPC1L1 NPFFR2 NPHP3 NUBP1 NUBP2
NUCLEOLIN NUP42 NXPE4 OPRK1 OR11H6 OR2A7 OR2M5 OR2T2 OR6C75 OR8K5 P4HTM PACSIN3 PALM2AKAP2 PANK3 PAPLN PARK7 PBXIP1 PCDHA7 PCDHAC1 PCDHB11 PCDHB12 PCDHB2 PCDHB3 PCNT PCYOX1
PDE4DIP PDGFA PER2 PHLDA1 PI4KB PIK3C2A PIK3C3 PIKFYVE PIWIL2 PKD2L1 PKNOX1 PLA2G12B PLA2R1 PLD4 PLEKHG4B PLXNA2 PNMA8B POTEE PPP1R12B PPP1R15A PPP1R26 PPP4R3B PRAMEF1 PRCC PRDM9
PREP PREX1 PRG2 PRKCG PROKR2 PROM1 PRP4K PRPH PRR22 PRSS12 PRX PSMD2 PTGR1 PTPN9 PTPRU QARS QRFPR QTRT1 RAB2B RAB40AL RALGAPA2 RANBP2 RAPSN RBM19 RCSD1
RDH16 RDX RECK RHPN2 RILPL1 RMDN1 RNF139 RNF157 ROBO1 ROS1 RPAP2 RPL6 RPS12P22 RRP1B RTL3 SALL2 SALL3 SAMD4B SCAF4 SCML4 SCN7A SCYL1 SDCCAG8 SEMA6B SESN1
SF1 SF3B3 SFMBT2 SH2D1A SHROOM4 SIGLEC8 SIX4 SLC12A8 SLC25A13 SLC26A11 SLC38A5 SLC5A7 SLC6A17 SLC7A6OS SLC7A9 SLIT3 SMAD4 SMARCAD1 SMG1 SNIP1 SNRNP40 SNTG1 SORBS2 SOX30 SOX7
SP100 SPAG17 SPATA16 SPATA24 SPECC1 SPINK5 SPP2 SPRR3 SPRY4 SRFBP1 SSBP4 SSX5 SSX9P STAB2 STAG1 STAG2 STARD6 STXBP5L SUGP2 SUPV3L1 SV2C SYCP3 SYNJ1 SYNJ2 SYNRG
SYT1 SYT16 SYT8 TCHH TET2 TET3 TFB2M TGFBI THUMPD2 TIAL1 TM4SF4 TM6SF1 TMPRSS7 TNC TNFRSF12A TNKS TNR TNRC18 TP53 TPTE TRIM55 TRIM60 TRMT44 TRPC7 TRPM2
TRPM5 TSC2 TSNARE1 TTC8 TTN TUBB TUBB8 TXNDC16 TYW1 TYW3 UBR5 UGT2B11 ULK1 UNC45A URB1 USHBP1 USP20 VAV2 VEPH1 VEZF1 VIL1 VPS18 WASHC2C WDFY4 WDR1
WWC3 XKR3 XYLT1 YDJC YJU2B YY1 ZBTB7C ZC3HAV1 ZCCHC4 ZDBF2 ZFHX4 ZFYVE19 ZKSCAN7 ZMIZ2 ZNF181 ZNF213 ZNF266 ZNF280D ZNF341 ZNF397 ZNF446 ZNF513 ZNF582 ZNF619 ZNF649
ZNF69 ZNF784 ZNF836 ZNF841
